Organism: Danio rerio
Source: Gene Ontology annotations
Aspect: molecular function
Evidence codes: IEA electronic annotation

Genes annotated directly (3):
- inpp4aa (inositol polyphosphate-4-phosphatase type I Aa): enables, IEA
- inpp4b (inositol polyphosphate-4-phosphatase type II B): enables, IEA
- inpp4ab (inositol polyphosphate-4-phosphatase type I Ab): enables, IEA

GO term: phosphatidylinositol-3,4-bisphosphate 4-phosphatase activity
Catalysis of the reaction: 1-phosphatidyl-1D-myo-inositol 3,4-bisphosphate + H2O = 1-phosphatidyl-1D-myo-inositol 3-phosphate + phosphate.
Identifier: GO:0016316
Parent terms: is a phosphatidylinositol phosphate 4-phosphatase activity; is a phosphatidylinositol-3,4-bisphosphate phosphatase activity
